Organism: Drosophila melanogaster
Source: Gene Ontology annotations
Aspect: cellular component
Evidence codes: IEA electronic annotation

Genes annotated directly (1):
- Fancl (fancl): part of, IEA

GO term: Fanconi anaemia nuclear complex
A protein complex composed of the Fanconi anaemia (FA) proteins including A, C, E, G and F (FANCA-F). Functions in the activation of the downstream protein FANCD2 by monoubiquitylation, and is essential for protection against chromosome breakage.
Identifier: GO:0043240
Synonyms: FA complex; FA core complex; FA nuclear complex; Fanconi anaemia complex
Parent terms: is a nuclear protein-containing complex
